# REST_A549_hg19_1 (part 3 of 3)

Organism: Homo sapiens
Source: Harmonizome dataset ENCODE Transcription Factor Binding Site Profiles
Set type: transcription factor binding site profile
Association: gene-transcription factor binding site profile associations by binding of transcription factor near transcription start site of gene in cell line
Measurement: transcription factor DNA-binding by ChIP-seq

Genes, continued:
SENP6, BRSK2, TNKS, TEX9, TMCO1, C4orf46, TBC1D30, SPCS2, RGL4, PJVK, COIL, CHST12, SETDB2, PFKM, STAT1, SPDYA, ARHGAP4, LAMTOR1, BNIP2, BICDL1, BCL7B, GFOD2, MIR3912, BRINP1, MRPL57,
ATG14, PDCD1LG2, TMEM9B, SNHG7, RMDN1, ETV3, TRIAP1, DDIT4, H4C16, RHOF, RAB4B-EGLN2, AVPR1A, PYGO2, NEMP1, NHLRC3, WDR90, CDV3, RABL3, POLR3K, PLEKHA3, WARS2, PSMD12, HAGH, TAF12, FAM133B,
PRDX4, EIF4G1, GTF2A1, BTBD1, MESP1, CCNJL, STMP1, GART, SMARCC2, CXCL5, COG4, SLC38A6, MAPK11, ASL, ZMAT2, TXLNA, MDH1B, APOOL, BEGAIN, NDUFS4, LRRC46, MCU, PITPNB, PRPSAP2, IRAK2,
STK32C, THAP7-AS1, TALDO1, JPH2, SPRY2, MT1DP, PAXBP1, RBM6, LOC100507634, ZNF562, ZNF195, ZNF775, LOC100129917, SMG6, WDR75, SPG7, TBCD, BORCS6, SEZ6, TUT1, HSPE1, JRK, B4GALNT4, NFXL1, MEIOC,
CEP350, GSTO2, NUCLEOLIN, DKK1, ZDHHC5, LINC03042, TAOK2, SCRT2, OPRM1, ACOX1, CARMIL3, SMARCA5, CANT1, ATXN7L3, ZNF551, RWDD2A, RNF6, EXOSC10, STOM, CSNK1D, EXOSC3, ZNF398, HNRNPA3, PALD1, VSTM2L,
FRMD6-AS1, ASB6, SCN1B, DMPK, PRAME, B3GNT4, ELP1, TOMM70, PANK2, GFPT1, SMC5, ATP6V1A, ENDOD1, ZMYM5, WDFY3, TADA2B, CDT1, EIF6, RNF123, IER5L, LCOR, WDR48, SPACA5, KICS2, KITLG,
AGPAT4, TMEM150A, TENT4A, LYST, ZNF770, BBS2, CCDC57, SDE2, INTS1, CLP1, ITGA6, SCN2A, IQSEC3, AMER3, PSMG1, PSD, CCNB2, H3-3B, ZFP62, RNF26, GULP1, SOX12, ADAMTSL4, DXO, USP5,
UBE2L3, CAPN2, CFD, COX5A, TECR, ZNHIT2, ATP5PD, AGO1, ALMS1, ANXA2R, SNORD58A, TIGD5, PGM3, MTX3, ST20-MTHFS, VPS4B, CFAP418, MICU1, PKIG, JAK2, ZNF573, NT5C, C1orf53, COA6, MIR18A,
SNORA13, C19orf12, TRAPPC2L, EIF2A, EGLN2, EFR3B, SRD5A1, ARL3, MCMBP, MON1B, VSIG10, CGGBP1, TXNDC17, STT3A, SNORD48, QNG1, EIF4B, RBMX, AHR, AKR1B1, SNORA52, RRP12, LOC286059, TFAP4, CHMP2B,
RPL29, GPRC5A, WDHD1, HINT2, STK35, TUBD1, SNORD58B, WBP1, VPS16, RPS3A, VPS37B, ATAD2, LOC440600, SH3YL1, PKMYT1, SLC25A11, LRFN3, LMX1B, VPS29, CHD9, DLX4, TOR2A, ACSL3, SNRNP35, CDK5,
CDH2, NOTCH1, STK4, GPR6, SENP3, POLR3GL, ERP44, SLC39A6, DTWD1, PEX2, ACOT8, WDR47, MIR124-3, TPRN, CFAP97D1, CASC3, MBNL1, THAP10, TTC14, RPUSD3, ZNF513, CRIPT, RNF38, INAVA, KTN1,
LOC100286922, TEN1-CDK3, EPDR1, RNH1, SDHB, DUSP23, VCPKMT, MRPL38, FGD2, PLAG1, TMEM120B, SRM, TMEM255A, HARS2, TTLL11, EHD3, AFTPH, SND1, CREB3, SENP3-EIF4A1, SLC25A19, FBXL8, CLHC1, STX4, RTTN,
EIF2S3, GLRA1, SEC22B, CEBPG, C11orf86, COX6C, ETF1, IFT70B, RCHY1, RNF40, UBAP2L, SUGP1, MOCS3, SAT1, ZNF592, DVL2, MIPOL1, DPY19L4, EIPR1, FRMD8, CREB1, LOC100506713, LETMD1, NIPA1, KPTN,
ACTB, MIR611, EIF3M, PSMA3-AS1, DUT, IRS1, HAUS8, PNKP, PILRB, BEX1, ATP5F1B, SACK1E, TTC33, TIGD7, STK17B, OS9, UGGT1, ADO, ITGAV, C14orf119, TVP23C-CDRT4, ZBTB34, PPP5C, TM4SF1, LAMB1,
MTFMT, TBX2, KAT6A, PIGO, ZSWIM8, NR1H2, LENG9, CNOT3, SAAL1, PTP4A2, EBAG9, ATL3, METTL27, XRCC6, CCDC59, NABP1, BACC1, TYW1, CACNA1H, NKRF, UBE2I, RNF130, MIR7-3HG, MIR31HG, ARRB1,
TTC28-AS1, TAB1, CHD2, ZMIZ1, C1QBP, CFAP298, TSNAX-DISC1, SKA2, ZNF326, ZSCAN21, DAPK3, FAM149B1, EIF1AD, PLK3, MGAT5B, CRLS1, KDM6B, EDEM1, ERGIC3, ATN1, LOC648691, VPS50, AGA, SLC38A2, NPR3,
PCIF1, SHOC2, CHCHD1, TPK1, TMEM106B, ZNF394, ZC3H14, TRMT5, TEAD4, PARPBP, COMMD9, HMGA1, CMC2, HEXD, SNORA80B, TOMM6, CHFR, LRRC45, ASB16-AS1, GTF3C3, SHB, TADA1, TCIRG1, FOXA3, COA8,
ADPRH, NHLRC2, ZNF425, MIR497HG, LSM14B, RAB28, GBGT1, PCNT, RABGGTA, ZC3HC1, TUBA1B, MIR4740, SNRNP70, NPDC1, ST20-AS1, PER1, ACD, PPP1R35, XRCC2, AMD1, CDK5R1, ZNF692, ZNF350, RPAP3, ZNF843,
FSAF1, SOAT1, MIR661, COG2, RAB37, PRMT2IP, IFT25, PRTFDC1, PTPDC1, PRXL2B, TMEM101, SART1, PTRHD1, PAF1, CCDC24, EIF4A1, MIR3649, MORN1, CDC42EP3, GLYR1, LRATD2, DBF4, CPLX3, HPS4, STK10,
CNOT6L, BOLA3, DENND10P1, TAF13, SCAMP2, UBAC2, DYNLL2, ARF6, RELT, ZMAT5, GRM5, C10orf95, RO60, TIGD3, WBP11, NAMPT, SERTAD2, LDOC1, SEC13, PHB2, MAP3K11, ZNF428, CHCHD5, EXOSC7, HERPUD1,
DCAF13, B3GNT2, MIR423, WDSUB1, TM9SF3, EEF1E1, MARCHF11, PPP1CB, PCDHA13, HEATR5B, CENPB, PRCC, TSC22D4, CCNG1, PPP1R7, INO80D, BCS1L, EOGT, MLH1, COMMD10, RNF25, UBE2D4, TERC, ZNF384, VTI1A,
TRNT1, GABPB1-IT1, DRC9, SLC26A6, NAA35, NIP7, SOX13, ZDHHC24, TNS4, UBFD1, HNRNPK, HIRIP3, PBX3, MIR4784, REEP4, HTRA2, PRDX6, MBD5, HYCC1, ANGEL2, SET, WDR43, MYL6B, LOC93622, H3C8,
EP400P1, USP53, CACFD1, PIP4P2, NMRK1, NDUFA5, BYSL, TMEM165, ZNF860, KIAA0319L, MIR575, LAS1L, GFM2, TMEM187, CPLX1, PDE6D, MCEE, RNFT2, MGST3, CYB5D1, TFPT, ATG4B, ORAI3, CAMSAP2, ZNHIT1,
SLC25A44, RARS2, CCDC9, ADAM15, ANKRD42, PTPRN, RHOT2, TUBG2, GLTPD2, USP36, CNOT2, SEPTIN11, D2HGDH, PAPOLG, COQ10A, GLDC, AMACR, YLPM1, DIMT1, VIRMA, DDX54, UNC13B, COMMD1, DIS3L2, NBR2,
ZFP30, SLC71A1, TAF4, TMEM41A, TWF2, TCIM, LHFPL5, RPL14, PEPD, SFXN1, MIR3656, SOS1, UBE2W, CCAR1, B3GALNT2, PHF21B, NUS1, COX20, NUAK1, BAZ2B, BASP1, CDK12, NPRL2, DAP3, HIGD2A,
MFSD8, SLC7A6, ULK1, GPX2, TRAM1, TRMT44, PPP1R27, DLL3, NPLOC4, CCT3, DIS3L, GOLGA3, ELMOD3, RNF216, RUFY1, EIF5A2, SCG2, FH, MITD1, MAP2K7, CFLAR, SYT8, EIF4A3, LBH, PPIL2,
RTN3, ZNF200, RPS27A, NDC1, HEBP1, FLJ30679, ATP5MF, LRP8, RINT1, SCRN2, WDR11, SREBF1, FBXL18, INO80B, LOC100129518, MIR132, DHX37, DPM2, AUNIP, CYSTM1, NR4A3, PPFIA3, MIR1181, LBX2, CRAT,
SP1, SCG3, PSD3, TRAF7, CATIP, SYPL1, GSK3B, KPNA3, MRPL19, COX7A2L, LOC286190, COX15, MFN1, PRPS1, MVK, SEC16A, ZMYND8, PSMA2, SP2, MALL, CMSS1, SPAG4, TRIM32, EMP1, SLC4A1AP,
FGFR4, SLC25A25, SLITRK1, BLOC1S3, EEF1B2, PTMA, DENND6B, DMAC2L, APMAP, TSNARE1, LOC100128164, AHCYL2, RHBDF2, RIC3, SEPTIN7P2, SEPTIN9, CHD3, SPHK1, MSRB1, MELK, RHOG, TIMM29, ZNF300, KHDRBS1, TRIP11,
PIH1D1, SLC8B1, SNX5, VPS13B, ZNF436, GPR107, GRM2, HAUS6, ZC3H3, ETNK1, NBR1, PRPF39, MIR615, INAFM1, GHITM, HDLBP, RIMOC1, SNORD77, MYH9, SNX1, POMK, TPP1, METTL6, APPBP2, COQ5,
TYW3, PSMA7, ZNF490, CLNS1A, SELENOF, BRCA2, SNHG12, TNFRSF21, TMED1, STK25, NFYC, ZNF484, SUCO, CKS1B, SSBP2, ITGB5, OSCAR, SLC49A4, ST3GAL5, PON2, AP3S1, S100A3, FBXO31, MNMIP1, PEX5L,
CNGA3, SPNS1, MCM2, MROH8, MIR3936HG, LRRC56, GPATCH4, EEF1G, ELAVL2, USP32, SETD6, BMPR1A, METTL22, SLC35F4, TNRC6B, ABCD4, MGRN1, NME1, FAM86HP, MIR4426, NOL9, CAMKK1, MRPL4, MYDGF, KAT5,
SLC35F1, ALDH3B1, LOC100268168, TBL2, FOXA1, RPS14, FBXL16, CCDC107, SIRT5, HAT1, SNORA50C, CHAT, CDC14A, ZNF268, OTOP3, ARHGDIA, ATP6V1B2, CBX3, C9orf163, ZNRF1, C8orf44, ING2, SWSAP1, SLC44A1, MAP3K3,
CDK5RAP1, FAT1, MIR3939, PMAIP1, XKR9, SETX, ARL5B, EXOC6B, CHURC1, RAD54L, BBS5, DUSP28, PMS2P5, UBE2S, C2orf72, LYSMD3, SMC4, NEK6, STX18, DDX3Y, PHF12, FLJ21408, ST7L, RPS9, METTL3,
EMSY, CES2, ARB2A, PIH1D2, UQCC3, FHOD1, TIMM10B, LARGE1, TMEM198, MAT2A, MPND, SERPINA10, ABCF3, TRPM4, PLEKHH2, JAG2, AURKA, SPATA17, FZR1, LOC100130691, POU2F1, SNORD74, YWHAG, MTERF2, GPATCH11,
DR1, PODNL1, DGUOK, ACADVL, LRP3, BSG, LOC143666, DYNLT4, EXD2, CT62, PCDHA12, FBXO36, SNRPD3, PSMD8, SPINT3, P2RX5, SYVN1, TRPV1, CNTN1, CUEDC2, DEPDC5, SNRPD1, LGI4, CDCA5, OPN3,
DCAKD, MDM2, TTC21B, NANS, ADSS2, CEPT1, COG1, TRIM34, ULK3, EIF2B2, NYAP2, COQ9, GPR158, SIRT3, OR1E2, WDR17, LYPLAL1, IKBKG, MIR22, MYO1E, BUD13, SYT6, ZNF569, IFTAP, ZFP14,
SNORD104, NONO, KRT8, C19orf47, DPH2, PSAP, SNORA44, HAP1, TOGARAM1, STRADB, HCN1, SLC25A40, RCOR1, DMXL2, MRPL17, PLAA, TAF1, NPM3, IWS1, H2AC15, ASNSD1, C1D, SH3BP2, RPS10-NUDT3, EXO1,
HNRNPUL1, ZNF296, DHX33, MIR192, VTI1B, PCNA-AS1, KANSL2, CAPRIN1, CTDSPL2, TGOLN2, GOLGA2, RSBN1L, EDEM3, ACTG1, BORCS5, GLOD4, GUK1, TFAP2C, ATP23, TMEM161A, CCDC90B, SFT2D2, MYO1A, SLC20A2, GOSR1,
RNASE4, TTC1, MRPS21, SNORD110, SCRIB, LINC00324, RNASEH2C, DSN1, RTN4IP1, NLRX1, NINL, NMRAL2P, LRIF1, LIN9, PARP1, OIP5-AS1, PIP5K1A, NSMCE1, SFXN2, SRSF10, TFAM, SNORD88B, VDAC2, SNORA3A, RAB8A,
ATP6V1H, LDHB, UGCG, CYTH2, TRIP12, IMPA1, RPL24, TTC32, LINC01816, CLN6, SNORD68, ZNF343, SHMT2, PRPF38A, FLJ33534, DDX60L, FKBP10, NOL12, ARPC4-TTLL3, WDR4, MMP24, EMG1, RPP30, TSR1, ACSL6,
CNOT11, SDHAF1, GDPD3, PCGF6, THAP11, UGGT2, PQBP1, SOCS2, ZNF41, RND2, ADCK1, SKP1, ACAD9, C2CD4A, NEK9, TRAM2, TTC41P, CTSC, PGAP3, AKIP1, RALGDS, SLC35E3, HMBOX1, SPIRE2, SUDS3,
ZNF598, EZR, MRPS18C, THEM6, RFC3, TIMM17B, BZW2, CCNYL1, ADPGK, PSMC5, PTPRT, MT2A, VAV2, FZD9, NDUFS3, COMTD1, WDR26, RBM4, TAF8, CEP20, TXNDC15, EREG, ID2, LOH12CR2, PDXDC1,
GADD45B, KLC2, PROSER1, TRPC4AP, ZBTB41, YPEL2, ANXA7, LINGO1, PURG, FANCA, ARL4A, STAG3L4, MYEOV, CAPRIN2, TNFAIP8, ABL1, MPC2, UACA, NOP2, USP47, UEVLD, CSNK1G1, SEC61G, FBXL6, FLYWCH2,
PDCD5, HUS1, UCKL1, SCRT1, KDM8, PCDH8, SDC4, TRIM37, PCID2, PLGRKT, ANKRD13B, MED7, TMBIM4, XRN1, AMZ2, H2AC11, KIF26A, PAPSS2, MRPS11, GTF3C6, ZFC3H1, DHPS, ZCCHC17, FAM43A, WDR27,
SHF, MCL1, POLR3F, SLC9A5, ZSWIM6, ZHX1-C8orf76, TMEM134, MBOAT2, NIPSNAP3A, MATCAP1, DMC1, ZFP3, MDH2, MIR4472-2, NIPA2, SLC38A10, SMPDL3A, MIR3913-1, NOPCHAP1, PAGR1, SNORD49A, HMMR, KRT10, LNPK, GPIHBP1,
ZNRF2P1, GORAB, RBM3, OTUD5, LMBR1L, PNPT1, NAPRT, OXA1L, KDM5A, BMAL1, TTC9B, MIDN, POLR2G, TMEM14A, COX8A, C6orf120, RABEP2, ENO4, ZNF285, MLF2, CYB5D2, SLC4A2, RANBP2, CSNK1G3, MAU2,
TTI2, SMC1B, TMED7-TICAM2, PRXL2A, GLRA3, PAIP1, ARPC5L, DHRS4, EMD, KANSL3, RECQL4, ENO1-AS1, SLC36A4, SMAD5, GNPTG, CNST, NCBP2, CSTF2T, CETN3, UBE2N, SIRT4, UTP18, ACP1, LINC00525, ATXN7L1,
HECTD1, MRC2, MIR3153, MMADHC, DCTN6, FBXO22, GLYCTK, CABLES1, SNORD44, ZFP64, RFX3, CFAP410, KIF18B, SYS1, XXYLT1, TUFM, NUMBL, NPRL3, MPZL1, ENOPH1, EPCIP-AS1, PSMC2, COPS6, RPTOR, TRA2A,
OAS3, LRRC1, SWI5, SNTG1, DENND6A, TIPARP-AS1, ARHGEF26, INKA2, DMWD, POC1B, MIR1538, FOXN4, TAFAZZIN, ISLR2, ZNF767P, ACBD4, ATG16L2, BCDIN3D, DNAJA2, PIK3R3, PSMD4, JMJD1C, AGK, RHOB, PDE12,
NCAPD3, HOXC4, VTRNA1-1, PTRH1, ASB7, SRCIN1, ZNF148, COG8, RAB5C, ESYT2, NDUFS1, RHNO1, HMGCR, LIAS, DNAJC9-AS1, ERCC3, PRH1-PRR4, AURKB, UBAP1, ORAI1, ANKHD1-EIF4EBP3, USP9X, LUC7L, C18orf32, PHKB,
FAU, CEP43, RNF168, ARHGAP19-SLIT1, IRF9, PAN2, JAGN1, SUGT1, ZC3H6, FBXO45, RHPN1, MTO1, SRSF7, ZCCHC2, PPIEL, SSU72, POLR2H, RCOR3, ASCC3, MAGI2, HSPBAP1, PECR, ACOT2, CCND1, MBD4,
TMEM97, VAT1, NSD1, HPS5, CITED2, EIF3H, IPO4, RBM8A, LOC100507564, KLHL27, DDX17, NUP155, EIF2AK3, SYNGR4, THAP4, TRIM68, ELF3, CTDSP2, CYP1B1, FERD3L, METTL16, NUDCD3, PAK1IP1, PPM1B, NHERF2,
TMX2-CTNND1, TMEM39A, DTL, RUSF1, MEMO1, SCO2, FAM13A, ZNF165, RAB8B, ZFAT, PMF1, PPIE, BEX3, CBLL1, PTK2, NDUFA9, KLHL18, ALDH1B1, MORC2, VCF2, KRT18, GSX1, TARS1, MRPS22, CPLX2,
RARS1, TRMT1L, C2CD5, CENPBD1P, TMEM70, CKS2, SMAD6, AP5S1, ST7-OT4, DENND3, DHX34, CDC6, NPC2, DNAJC14, PPIB, WDR82, ACOX3, PPP3CB, KCNH6, RIOK1, POGK, MIR3652, UTP15, TEAD2, ANGPTL4,
USP42, FHIP1B, HOXB9, KDELR1, NUSAP1, HIPK3, PHAX, MRPS34, TCERG1, WDR53, TIMM10, NCAPG2, RNF139, PCLO, RAB5A, MERTK, DUSP14, SMC3, MIR21, ACAA2, NOLC1, RPL22L1, ORC4, RAD52, ELAC1,
IFT172, TAMM41, OCIAD1, STAM2, SNAR-E, TMEM147, TOR1AIP2, CHEK1, RNF19A, TCF7L1, SEC23B, USP20, BMPR2, RFX4, VPS28, NANP, CDKL3, RNF216P1, ANKRD34A, PGRMC1, UTP20, KLLN, ZBTB2, PLEKHG4, RNU11,
BOLA1, UFSP1, RPS24, ISY1, SNORA21, SIK1, CTPS2, EPAS1, TNFSF12-TNFSF13, CIPC, KDM5B, SYT13, HNRNPM, PHF23, C1orf220, CHGB, EZH2, PEX3, ZNF79, LENG8, ARHGEF39, LRRC14, SLC2A4, ZFYVE27, UBL7,
CCT8, CCDC7, ID1, MPLKIP, MRPL33, MAPK8IP2, CLN3, FAHD1, ARMC7, FOXJ3, HDAC7, NFATC3, MIR484, RPUSD4, APOC1, SCAMP3, RPUSD1, C12orf43, TIMMDC1, OR1I1, CISD2, KLHL7, CARD8, MC1R, UCHL5,
SNORA10, USP24, INCENP, ORMDL3, TSLIG2, CUL2, IGF2BP1, FAM222B, KIF20A, PLD3, NLRP6, LOC100131691, ZNF324B, PTPRH, CENPK, TMEM175, IVNS1ABP, DPM3, RABGGTB, USP21, PHYKPL, WBP1L, PANK1, AKR1B10, SDHAP1,
RNF208, CAMLG, EXD3, ZNF707, SPEN, UHRF1, CCNB1, PPP1R13L, CNRIP1, ZNF576, REPS1, HHEX, CHSY1, ZFAND5, MIR554, CCDC127, RRP8, CRELD1, ANKRD17, SNORD32A, YTHDF2, TPH2, ITGB1BP1, NFKBID, MRPL35,
ABHD4, EPHB2, FBXL14, DNMT1, KRCC1, SPSB3, DTD2, PELP1, SRCAP, EIF3J, CSDE1, TLNRD1, CDK11B, FAM86C2P, HEXIM1, ARHGEF2, GLCE, NUP42, KDM2A, TAF1D, PAWR, SCGN, DNAJC13, DRD2, TICRR,
GDAP1, SNORD96A, REV3L, SLC25A45, KAZALD1, NUP107, TNS2, DMAP1, ELAVL3, PCNP, NCOA7, CSK, SELENOW, TBL1X, NCOA2, NR6A1, LIG1, FAM13B, TGDS, C12orf57, NCK1, COMMD4, ANKHD1, MIF, ASCC1,
C8orf82, PRPF38B, MRPS7, POU3F1, SCAF1, PAICS, TMEM258, CD164, LRPAP1, RDH10, ERAP1, EHMT1, PRPF19, SPATA33, TTF1, NCOA4, NAXD, INTS10, ARHGAP33, MLPH, ACTRT3, ITCH, WASHC3, MLST8, OTX1,
MSH3, ZSCAN9, GJD3, ZNF710, BATF2, TRAF4, PDCD7, SLC39A9, BORCS7, GINS1, JOSD2, MT1X, NOC4L, EXOSC4, TYMP, ABCB10, CCT5, GSG1, FAM24B-CUZD1, EIF2B4, DNA2, OAZ1, IFT80, LYSMD1, UPP1,
CIMIP5, LIPA, TRMT61A, MEPCE, SLC20A1, TTC27, FXYD5, CATSPER2P1, RFC5, PITHD1, HHAT, PEX6, RAB4B, CHKA, LRRK1, DCTN1, COX7A2, ANK1, KLHL35, MTFR2, FKRP, TBC1D5, ARF4, MAN2B2, SLC25A12,
DARS2, PTGER4, LOC100130950, ZNF274, PPCS, KIF11, TMEM143, METTL25, CCT6A, MSH2, C11orf58, CCDC40, LOC100287944, VPS72, CAV1, NAXE, TTC23, NSFL1C, PIKFYVE, RASA1, SNORD2, LOC100507250, LRRC42, COX17, CYB5R4,
PAPOLA, RBM7, ARPC4, SNORA64, VWA8, SEPTIN2, RFX7, MCMDC2, SNORD29, BBIP1, ATP2A3, COA7, AP1S2, ZNF10, FAM222A, SPTBN4, CHMP2A, SENP1, NIBAN2, AGBL5, TMEM169, RETREG2, PVR, FOXK2, ITPA,
ELK4, CARHSP1, CDK11A, ZNF74, ARL2, ZNF140, ARNT, ADORA2B, GADD45A, CASKIN2, PDE8A, AXIN1, CACNA1B, HNRNPA1, LOC100134368, PUS7, BRPF1, CDKN1B, TRAPPC9, FSIP1, TMEM80, TAF6L, OXNAD1, MICOS10-NBL1, TECPR2,
RNF13, LSG1, DRD3, COX16, TUBA4A, LOC100289511, RAB39A, TAF5, INVS, ZNF511, EFR3A, CRIP2, BUB1B, PRMT5, NRSN1, LRRC10B, GTF2H2C_2, SRSF1, NDUFA6, CDK16, PCBP1, MRPL54, RAB11FIP4, TRIM24, SEC31A,
ARHGAP21, LPIN3, CIDECP1, SRRD, GALK1, KIFC2, MTRF1, ANKRD34C, FKBP7, POFUT3, NHEJ1, JUN, TPRKB, ZNF264, BCAM, TMEM242, ZBTB45, TMPPE, ZMPSTE24, SLC6A6, EIF3E, THADA, TMEM107, BNIP1, FUCA2,
PCGF1, PRKN, CPSF1, CCDC191, SRRT, SNORD59A, DPF2, PJA2, SNORD26, ASXL2, RPS5, TMED4, RELL1, WDR45, DDX51, TMEM135, UMPS, USP37, HNRNPU, AGBL2, SNHG10, NDUFB9, ABI2, CALM1, BLOC1S6,
DDB2, CCDC142, TMTC1, ATP5F1C, DDHD2, SPR, IGF2BP3, FAM120AOS, AHI1-DT, OGA, ZC3H15, LNPEP, XRN2, FGFR1OP2, SNORD75, GRID1, RESF1, OGFOD2, ETFA, SFT2D3, CCDC78, ARL15, GALNT14, CDH24, ZNF26,
INTS3, SOST, P3H2, ERGIC2, AMOTL2, ATPAF2, THOC2, HSD3B7, TSC22D2, PUS3, ACBD5, ST7-AS1, LSM3, PDZD7, MLXIP, RPL3, HDHD3, PIDD1, ENO1, ZNF565, TSPAN17, EHD2, MIF4GD, WRAP53, TMEM151A,
ADAM17, NPY4R, SLC66A3, SNRPB, SPATA2L, GNPNAT1, KRT4, PLOD2, P4HTM, CYREN, SMC1A, IMMT, SPATA2, BRAT1, ZNF581, HEATR6, ANAPC7, RBM14-RBM4, CAAP1, RNF157, ATRN, TMEM177, HP1BP3, MAP1B, RXRA,
MED19, ACTN1, DIAPH1, SGCE, BLCAP, VPS25, WEE1, NEUROD2, HSD52, UBE2Q1, MIR4687, IMP4, SEC14L1, TEX30, RPL6, PUF60, SPCS1, SGMS1, METTL2A, FMC1, EPN1, AASDH, LOC81691, NACA, SNORD50A,
MIR4522, SCLT1, MAFK, ZNF786, TDP2, CLDN12, PAXBP1-AS1, PTPN1, RRM2B, MRPL15, ECSIT, ARF3, KDM3A, GID4, RND1, SNRPB2, ZNF780A, LOC100506083, LMBR1, MCFD2, PEAK1, AUP1, AHI1, BORCS8-MEF2B, GGA1,
USP4, PGAM1, ERGIC1, ALCAM, ARPC1A, MFAP1, TMSB4X, EIF3G, SRSF3, FBXO38, GRAMD1A, SMNDC1, RMND5B, SCD, DNAJB11, NOM1, NOB1, GET3, EIF5A, HMGN4, IFT140, FBXO33, B9D1, LOC100507217, SOX4,
FBXO4, PRDX1, ARL4D, BLM, HERPUD2, OPA1, DEPDC1, SLIRP-OT1, GEMIN8P4, TAX1BP1, SRBD1, USF2, PXMP2, LUC7L3, DDX6, NAA20, DNPH1, GTF2F1, GLB1L, TRAPPC13, KIF16B, SKA3, THNSL1, SF3B6, SNHG29,
GRK6, UGT1A5, P2RX4, YTHDC1, FBXW9, PLEKHA7, ABHD15, PDCL, DCPH1, PPP2R1B, MYLIP, DGCR8, ZNF766, PARK7, SENP7, PSMB6, SOX9, FIS1, BBOF1, BABAM2, MIR4710, EHD4, NSMCE2, C1orf35, FZD2,
NR1D2, PAK4, TOMM20, SUGCT, SCN9A, RFFL, PTCD2, DUSP6, MIR663A, RFK, NCSTN, MDH1, CLK1, TERF1, NUBP1, C19orf33, RABEPK, NUDT19, ZNF254, ACTR3B, PRKAB2, DOLPP1, CC2D2B, FBLL1, POLDIP2,
SMIM13, CSTF3, AGGF1, KLC1, PEG10, OGT, SLC16A5, DNAJC9, FBXO28, MEF2A, RPRD1B, UGP2, UBE2L6, CCDC47, LOC200726, RANGAP1, ACOT13, CRNDE, ABHD11, TMED7, FTH1, NDUFA2, PSMG3, IFT81, ZSCAN2,
AFF4, FXR2, ASPSCR1, TLCD1, HPS3, COX10, LOC100630918, MBD3, HAUS4, PRR19, RUSC1-AS1, PRPF8, ATG13, SCLY, TWNK, SLC2A1, ALDH16A1, GIN1, DCUN1D3, KIF22, ELP3, KRT17, CAST, AP3B2, MAP4,
YIPF6, COMMD6, MSH6, THOC6, CAPN10, MRPL16, SEMA4C, SNRPD2, LLGL1, C16orf46, GABRB3, EPS8L2, PNRC2, ACTMAP, POR, PRR14, SNORA65, STMN2, RPS11, MIR23AHG, SLC7A5, RPE, NEK1, GORASP1, DEAF1,
PEX39, SERTAD3, WDR62, CDKAL1, CEP290, GPR148, THUMPD1, ST7, COX11, IMPACT, CXCL2, RPS2, HADHA, TTLL4, MIR4738, SAMD10, FBXO8, GTSE1, NUP153, CFAP57, ABLIM2, TRUB2, JPX, FZD5, UQCR11,
CDCA4, SUMF2, KIDINS220, NCKIPSD, DDAH2, GNRHR2, KCTD13, GOSR2, BAIAP2, MARVELD1, PTPN14, ZFPL1, BCL2L11, SPRY4, HEXA-AS1, ACADSB, PSMC6, TSEN2, HDAC2, RHEB, XRCC5, NUDT13, KMT2D, NFAT5, CLUH,
SNORD57, DHRS13, SNORD45A, SNX13, LTV1, GPRIN1, SZT2, TRIQK, NMNAT2, RPL18, SARNP, DHRS3, MTOR, PSMD13, SNHG11, LINC00313, ARHGAP19, DCLRE1C, SLC60A2, ZNF561, POLK, CHMP3, MMP17, PEX14, AVL9,
GDI2, SNAPC1, RHOT1, BRD8, DEPDC4, CYC1, ZNF615, APOE, PDF, TCEA1, SDHD, CENPU, SIN3A, TOE1, SPTY2D1, DEPDC7, IFT56, RPS6, POLR1B, DRAM2, ATG4C, CCT6A2P, ARF1, GLB1, TADA2A,
MUTYH, TIGAR, CCT7, H3C3, LINC02870, IL9, C1orf174, ANLN, ZNF586, SRA1, GMNN, DECR2, CSTF1, FAM234A, METTL5, DNAJC25-GNG10, OAZ2, NDUFB2, AJUBA, INTS2, SURF6, MALT1, GPN1, RPSA, RANBP3,
SEPTIN10, ZNHIT3, MNS1, PSTK, SUCLG1, KHDC4, H3C11, CFAP20, ZNF133, ZFP91, PSMD5, MAPK14, IL4I1, NTSR2, LOC100288842, BCCIP, SNRNP200, RABGAP1, SNORD95, HBS1L, ILKAP, SNORD12, E2F7, ZFAS1, ADAT1,
KLF9, RNF213, CHST3, POU2F2, MEIS1, HOXB6, BTG2, PSMD2, C11orf91, IQCH, CCDC86, ODAD4, TRAP1, MRPS27, RSF1, MIR632, NDUFA13, AAAS, RBAK, HR, TPI1P2, GRHPR, SRR, PMS2P1, RNF32-DT,
FOXC1, CABYR, NUP35, ZNF517, NRP1, RTL10, ANG, FLVCR1-DT, AQR, RGS7, PTDSS2, RPAP2, DHX36, EEF1E1-BLOC1S5, GID8, TYW1B, DUS1L, PRORP, NEFH, FEM1A, ZNF248, ARHGAP11A, EIF4G2, PDLIM5, BEND3,
MIDEAS, MARCHF4, DDX56, COQ4, RPLP0, LZTS2, PPIH, DCXR, SCARNA17, MAP3K10, SDHC, CTNNB1, KLHL12, CYP27C1, DHRS4-AS1, PRKCSH, CYB561A3, MFN2, HBA2, FCHO2, AURKAIP1, MOSPD3, RPL36AL, SLFNL1, ZC3HAV1L,
ACTR3, DLGAP5, ACACA, ZNF670-ZNF695, HPCAL1, ADIPOR2, PC, BOP1, KBTBD2, MBOAT7, SYP, APAF1, YBEY, TMEM229A, INTS7, GON4L, ZKSCAN4, GABARAPL2, PTMS, KPNA1, STAM, PSME3, LSM1, RIOX1, RNF135,
PCSK1, EME1, GSDMD, ZBTB4, DYRK1B, SPAST, ACTR1A, WBP2, EEF2K, RPP38-DT, CDK13, POP4, NME4, MLKL, HMOX1, RPL28, MOB1A, ATP1B3, TNPO3, MIR193B, TMEM260, SGTB, XYLB, MAP3K21, SNORA70,
HIF1AN, COPS2, TRA2B, WIPF2, PGP, MNAT1, NUMA1, MRPL58, CHCHD7, ID3, UBB, ABI1, ATP5IF1, HAPSTR1, LINS1, ALG10B, HACD2, FTL, ABCG2, HACL2, PSMA3, AGFG1, LOC284023, SNX17, METTL9,
FBXW2, PTPRO, POLD4, STOML2, MALAT1, MIR425, MANEAL, GEMIN5, TUBGCP6, COXFA4, RTEL1, RNF170, CENPS-CORT, DOCK5, CHPF, SMPD4, GSK3A, NOA1, CLPB, PSMA4, RNF4, FAM135A, MAD2L1, GXYLT1, PGGT1B,
CSRP1, PHOSPHO2, MED14, MRPL40, PUS1, KRT80, SEMA3C, VMP1, AXL, MLLT10, CLEC16A, CZIB, BCL6, DECR1, MTRFR, TROAP, ZNF629, NEURL2, ZNF267, DCPS, NPM1, PCM1, POFUT1, KLHDC10, H4C9,
NMT1, ARFRP1, MEX3C, DHODH, PRELID3A, PPFIBP1, GNPAT, SETDB1, RSPO3, CFL1, PAIP2, TFDP1, SH2B1, TINF2, IRGQ, PODXL2, SUPT16H, RPL35A, H2AX, NISCH, MTMR9, ZCCHC7, BCAT1, SMCR8, LMLN,
DCAF17, MRTO4, TBC1D20, SREK1IP1, IRF2BPL, SDF2, FAM3C, MIR1915HG, ARL1, UGT2B11, LRIG3, ARAF, KIF23, ERCC5, KDM4D, TMEM203, LOC100272217, SAC3D1, C2CD4C, ZEB1-AS1, IDH3G, HAUS7, SLC39A13, DLST, TCTN1,
PPP6C, ZNF250, ST3GAL3, PRPF40B, GINS4, EEA1, B4GALT7, SFRP4, TMEM126B, IBA57, ARID1A, SLC2A4RG, SVOP, TVP23B, SSNA1, HEBP2, FSTL3, OSBPL8, TTC31, BSN-DT, FRA10AC1, RPS6KB2, TRAF2, RAB35, LURAP1L,
GLI1, NFKB2, DEDD2, PYROXD1, PRDX3, TAOK3, PDE7B, SBK3, TMEM160, CPNE8, QRSL1, H4C2, CENPN, DCLK2, HSD17B12, SPAG5, H1-4, TIA1, MED11, ARHGAP11B, CDC25B, CELF6, RBM34, TRIM46, NXT1,
ATOX1, CNTD1, PDCD6IP, FOXN2, ASAP1, HIKESHI, ZNF708, OTUB1, CDNF, SLC35F6, DUSP1, PLEKHG3, SEPHS1, RAB21, TXN2, TGFB2, NT5C3A, ZNF292, MED18, CLPX, CNTLN, UBR4, ORMDL1, TMEM79, LYSMD4,
NHERF1, ZNF607, SCAF8, CDC37L1, PGD, N4BP2, NAIF1, PLPP3, ARHGAP5-AS1, H1-3, SLC35G1, CDC25C, EXOSC1, SCHIP1, B4GALT3, CDC23, ZNF436-AS1, ABCB9, ALG10, ATF7, GLRX5, ZNF35, EEF1A1, METRN, SNAI1,
MMS19, CDKN1C, TNS3, DYNLT2B, OGG1
